Organism: Danio rerio
Source: Gene Ontology annotations
Aspect: biological process
Evidence codes: IBA biological aspect of ancestor

Genes annotated directly (1):
- kcne4 (potassium voltage-gated channel subfamily E regulatory subunit 4): involved in, IBA

GO term: ventricular cardiac muscle cell action potential
An action potential that occurs in a ventricular cardiac muscle cell.
Identifier: GO:0086005
Parent terms: is a cardiac muscle cell action potential involved in contraction
Child terms with annotated genes: membrane repolarization during ventricular cardiac muscle cell action potential (1)
